# PMC10131295-CTM2-13-e1235-s006.xls-Up- And Down-Regulated genes-Unnamed 12

Organism: Homo sapiens
Source: Enrichr library Rummagene signatures
Set type: gene sets mined from supplementary tables of open-access papers
Resource: https://rummagene.com/

Labelled up (534):
RSPH9, TMEM106B, UBN2, TSACC, SEC14L4, SCUBE1, SPATA2L, SNRNP200, YRDC, SKIC3, TRANK1, ZNF780A, ZFP3, TTC28, SYNPO, MNMIP1, TAPBPL, ZC3H12D, VWDE, ZNF112, TIMM10, SP140L, SOCS7, SPRY1, TMTC1,
USP6, SCAI, ZC3HAV1L, SECISBP2L, WASH6P, TSHZ1, RSF1, SLITRK5, USP51, RPIA, TTLL6, SLC6A14, ZFYVE1, SOCS2, TMEM109, USP48, ZGRF1, STK40, STON1, SAC3D1, TUBB2B, RRP7A, SERTAD4, TEP1, TBC1D12,
TMEM64, SPDYA, SULT1A2, TNFRSF12A, SNX29P2, SATB2, SLC6A17, SURF6, SNRPD1, RPF2, RSPH10B2, TRIP11, TRAF3IP3, RPS19BP1, TXNRD2, VWA7, ZNF106, WDR88, SPACA6, SLC29A4, STOX2, SLF1, SNX22, WASH3P, TXNDC16,
SAMD5, ZC3H6, TCF4, USP31, PACC1, ZC3H13, SNAI1, STON1-GTF2A1L, SRRM4, VAV3, TNFRSF10B, ZNF716, RRP9, ZFC3H1, SLCO1C1, ZNF605, UBR4, UQCRFS1, SIX2, TLCD4, TSPAN9, TESK2, ZNF735, TRPS1, RPS6KC1,
SYNE1, SH3TC2, VPS13B, SATL1, SLC41A2, SLC18A2, WDR11, TTC14, ZNF708, SPRY2, WNT9A, USP32, SLC30A4, SIPA1L1, SYNJ1, SGPP2, TACC1, SMPDL3A, TTBK2, TIMP3, TRIM6, TRIM29, STARD9, UBXN4, VPS13D,
SGTB, ZBED6, ZBTB37, ZNF521, SLC12A2, SLC25A53, TPST1, SMC4, WDR38, STAT3, TRIM45, SERPINE1, SOCS3, UACA, TRAPPC6B, SH2D2A, SMG1, SLC25A25, SNX21, SMC5, TMEM63C, ZNF728, ZNF445, ZG16B, TNRC6B,
SPTBN5, TRIM52, SNX29, TMEM185A, TTC39B, XXYLT1, STMN3, UVSSA, TRIM56, TP73, SETBP1, XYLT1, TRIB3, SLC27A6, TNFRSF1B, TIMM22, SULF1, METTL27, SPPL2B, RRP1, RRS1, SEPTIN3, TREX2, RTN2, USP35,
TMEM177, SVEP1, SPRY3, SGPL1, UNC13B, SCARB2, TNNT1, SLC35E4, SH3PXD2A, TMEM11, SP140, TBC1D32, SLC25A42, WNT5A, TLCD2, RPS6KA3, SLC35E2A, SMARCA1, SORCS2, TRIM69, ZNF722, XYLB, SKAP2, SESTD1, SCLY,
USF3, SEMA3C, SYNJ2, SOS1, TSHZ2, SLC44A3, TOMM40, STRIP2, TMEM255B, SLC22A5, S100A11, SPHK1, SP1, SLC9A3, SFMBT1, ZKSCAN1, XPC, ZSCAN30, SPRED2, ITPRID2, SHC3, SSH2, UQCRFS1P1, SUSD6, TET2,
TRIM23, SDF2L1, WDR77, TMPPE, SNED1, SEMA4G, TMPRSS3, TPR, USP40, ZMAT3, ZNF679, RYR3, SLC1A5, TRIQK, SORL1, SULT1A1, RRP7BP, WFDC1, TRRAP, SURF2, SERPINE2, UBXN7, TGM1, WWC2, SORBS2,
VPS13C, RYR1, TCF7, STAG2, TSR3, SLC6A7, TCP11L2, SPDYE4, WDR27, TTC21B, SORT1, TCAF2, RSPH3, SLC16A4, TLX3, SLC25A29, SLC10A5, ZCCHC24, ZIC2, ZNF76, ZFHX3, WDPCP, SLC17A5, SAMD4A, VTN,
TCEANC2, ZNF846, TPPP, SDK1, ZNF239, SEPSECS, SYNJ2BP, TRIO, TTC16, RPP40, SLC27A1, TCEA2, THBS1, STAMBPL1, THSD4, ZNF595, SAPCD2, ZNF787, TERT, USP49, USP53, TUG1, TNFRSF10D, SEL1L, SH3BGRL2,
ZNF292, WDR31, UNC5B, WSB1, SAMD9L, SLC35B3, ZNF362, SLC19A1, SPINK13, TRIM17, RPP25, SRM, ZNF90, SLC25A33, TNRC6A, USP50, TRMT61A, ULBP1, TLDC2, TRAK2, SPATA7, RSPH10B, SLCO3A1, ZNF48, ZNF732,
TBC1D8B, TRPM3, ZNF726, SPX, TGFBR3L, TMEM63B, TCTN2, SVBP, ULBP2, TTC33, VMAC, ZNF609, MTCL2, SLC35G2, SLC16A6, SPNS2, SPRED1, YPEL3, SLC1A2, ZNF780B, S100A3, SHPRH, USP34, TSPAN4, SH3BP2,
SLC38A5, YPEL5, TGM2, ZNF506, S100A1, STAU2, ZNF880, TCOF1, WASH2P, SIGMAR1, TTYH3, RP9, SYNPO2, ZMAT1, SFXN4, SMCO4, ZNF486, SLC35E2B, SH2D6, TNFRSF21, SMC2, ZNF221, SLC12A6, ZNF318, ZPR1,
SLC67A1, SORBS1, SLC2A13, SPICE1, SYNE2, SPAG9, ZNF718, SLC6A16, TRIM34, UMAD1, SNX13, SLA2, CLTRN, TMEM80, ENTR1, ZIC5, SPACA9, TTLL1, ZNF117, WRN, TRMU, ULK1, SCAMP3, ULBP3, ZHX2,
SPTAN1, SRPRB, TLN2, TUBB2A, SULT1A3, ZNF709, SLC25A52, ZNF593, TENM2, SMC1A, TUT7, VPS13A, SNX30, XIAP, YPEL2, XRN1, SLC2A6, WIPF1, SAMD15, SPATA2, TJP3, SERPINB8, THAP2, TMEM139, TLL1,
SCARA3, WNK1, SRA1, UGGT1, ZZEF1, SV2B, TAOK1, TIA1, TMEM260, TSSK3, SCART1, STX17, TNFRSF10A, SPEN, TMEM51, BIRC8, CFAP251, TMEM201, SCIMP, SCAPER, TFEB, STAT2, DYNC2I1, WASH4P, TTC3,
SUPT3H, RRP12, UBE2S, WDR74, STX7, VAMP1, TP53INP2, SCUBE3, TP53BP1, TMEM158, SLC25A51, TUBB4B, ZNF277, SNTB2, SEMA4B, STRN, UTRN, SHANK3, TCP11L1, SENP7, ZNF136, TCAF2C, TMEM147, SH3YL1, SHB,
TRAM2, SEMA6A, CEMIP2, SLC43A3, TSR2, ZNF189, SOX9, ZFPM1, SMIM14, SH2D5, ZSCAN26, ZNF385A, TSPYL4, TSSK4, TRPM4, SOS2, TUBA1B, TTN, SCO2, ZNF852, UPP1, SULT1A4, SLC25A38, TLR3, SPATA6L,
ZNF284, SIK2, WASHC1, TNS2, WDR72, TRAPPC11, TMPRSS9, ZDBF2, ZNF490, ZNF333, TUT4, SETX, THOC6, STAG3, ZKSCAN7, TIGD5, TOE1, TMF1, SLC5A10, TSGA13, TMEM45A, YDJC, VPS41, YIF1A, TNFRSF10C,
VIT, SLC6A6, SLC25A36, TRPM2, TLN1, TOP2A, SERTAD1, TBC1D20, SBF2

Study: PMC10131295
